secretion by lung epithelial cell involved in lung growth
Mus musculus, Gene Ontology annotations

The controlled release of liquid by a lung epithelial cell that contributes to an increase in size of the lung as part of its development.

Identifier: GO:0061033
Parent terms: is a secretion by cell; part of lung growth
Aspect: biological process
Evidence codes: IEA electronic annotation; IMP mutant phenotype; ISO sequence orthology

Genes annotated directly (3):
- Tmem38b (transmembrane protein 38B): acts upstream of or within, IMP (occurs in lung) PMID:19515693
- Fgf7 (fibroblast growth factor 7): involved in, IEA; ISO
- Fgf10 (fibroblast growth factor 10): involved in, IEA; ISO
